# abnormal ureteric bud tip morphology

Organism: Mus musculus
Source: Mouse Genome Informatics, Mammalian Phenotype annotations of single-gene genotypes

any structural anomaly of the terminal ends of the ureteric tree; the ureteric tip cells are proliferating immature cells located at the branching points that induce the adjacent cap mesenchyme to undergo nephrogenesis

Genes whose perturbation gives this phenotype (6):
- Spry1 (sprouty RTK signaling antagonist 1): Spry1<tm1.1Jdli>/Spry1<tm1.1Jdli> PMID:15691764
- Emx2 (empty spiracles homeobox 2): Emx2<tm1Sia>/Emx2<tm1Sia> PMID:9165114
- Tcf21 (transcription factor 21): Tcf21<tm1Jrt>/Tcf21<tm1Jrt> PMID:10572052
- Wnt11 (WNT family member 11): Wnt11<tm1Amc>/Wnt11<tm1Amc> PMID:12783789
- Plxnb2 (plexin B2): Plxnb2<tm1Matl>/Plxnb2<tm1Matl> PMID:21035938
- Greb1l (growth regulation by estrogen in breast cancer-like): Greb1l<em1Cjea>/Greb1l<+> PMID:29100091

Identifier: MP:0011760
Synonyms: abnormal ureteric ampulla morphology; abnormal ureteric tip morphology
Parent terms: is a abnormal ureteric bud morphology
